Organism: Caenorhabditis elegans
Source: WormBase anatomy annotations

Genes expressed here (7):
- cog-1 (Homeobox domain-containing protein): WBPaper00005610 | enriched, WBPaper00065841
- egl-17 (uncharacterized protein): WBPaper00004362 | enriched, WBPaper00065841
- lin-26 (Transcription factor lin-26): WBPaper00003169
- pat-3 (Integrin beta pat-3): WBPaper00050698
- sra-9 (Serpentine receptor class alpha-9): WBPaper00059670
- vab-23 (C4H2-type domain-containing protein): WBPaper00040292 | enriched, WBPaper00065841
- zmp-5 (Peptidase metallopeptidase domain-containing protein): WBPaper00056095

Genes expressed here: enriched, WBPaper00065841 (571):
abce-1, abch-1, abcx-1, acp-6, adt-2, afd-1, anr-37, arl-7, arrd-23, arrd-3, B0205.14, B0284.5, B0361.9, B0457.2, best-14, best-15, best-17, best-24, bli-3, bop-1, brp-1, btbz-2, bus-18, byn-1, C01A2.2,
C01C10.2, C02F5.14, C03B1.14, C03B1.4, C04F12.16, C04G2.10, C04G2.14, C05D9.9, C06B8.7, C07A9.12, C08B6.10, C08E8.4, C08H9.15, C10A4.9, C14A4.7, C14B9.3, C15F1.1, C17E4.11, C17E4.19, C17G10.6, C18D11.1, C18D11.6, C23H4.8, C24H12.4, C25D7.5,
C25E10.12, C25F9.11, C25F9.14, C25F9.16, C29F9.5, C29F9.6, C30F12.5, C31C9.7, C32D5.12, C33D9.13, C34C12.7, C34D1.4, C34F11.8, C36A4.14, C36B7.2, C36B7.4, C37C3.17, C39B5.2, C39E9.8, C45B11.2, C45B11.6, C48B4.10, C48E7.1, C49G7.12, C49G7.13,
C49G7.14, C50A2.3, C50B6.9, C50F4.8, C53H9.2, C56A3.10, CD4.11, cdh-3, cdh-9, cdl-1, ceeh-1, ceh-22, cest-17, cest-24, ckb-3, cki-1, clec-1, cnc-1, cnc-10, cng-1, col-10, col-118, col-137, col-141, col-142,
col-144, col-150, col-154, col-155, col-166, col-173, col-176, col-3, col-34, col-48, col-69, col-96, crn-4, ctg-1, cul-6, cut-4, cutl-12, cutl-16, cutl-3, cyp-13A1, cyp-13A2, cyp-14A5, cyp-42A1, D2030.12, D2089.8,
dao-5, dbd-11, dbd-13, dbd-17, dcar-1, del-6, dex-1, dgn-1, dhs-5, dkc-1, dohh-1, dpy-31, dpy-6, drr-2, duxl-1, E02C12.8, eef-1A.1, eef-2, efl-3, egl-43, egl-5, eif-6, epic-1, eri-7, etfm-1,
exc-6, F01G10.9, F07E5.5, F08B4.3, F08G2.5, F09C8.1, F10A3.17, F13A7.11, F13A7.12, F13B6.1, F13D11.4, F13D12.3, F14B8.5, F14B8.6, F14F7.5, F14F7.7, F14H12.6, F15B9.11, F15D4.5, F15D4.6, F17C11.21, F17H10.2, F19B10.10, F19B10.13, F19B10.14,
F19D8.2, F19G12.10, F19G12.9, F20D6.2, F23B12.4, F23C8.7, F26A1.9, F26E4.7, F26F12.5, F27D4.3, F28C10.3, F28H7.8, F31B9.3, F32D1.11, F32D1.7, F35C11.6, F35D2.3, F35H8.2, F40H6.6, F41C3.11, F41D9.2, F42A8.1, F42C5.3, F43C1.5, F43C1.7,
F43G6.4, F44A2.3, F44F4.3, F45D3.4, F45E4.5, F45E4.6, F46C3.6, F48C1.8, F49E2.2, F53B3.5, F53C3.8, F53F4.11, F54D1.6, F54H12.8, F55A12.6, F55C5.2, F55H12.4, F56C9.8, F56D2.5, F56D3.1, F57B9.3, F58A3.3, F58B3.4, F58D5.2, F58H10.1,
F59B10.5, F59B2.8, F59C12.4, F59E11.5, F59E11.7, F59H6.3, fbn-1, fbxa-11, fbxa-115, fbxa-144, fbxa-162, fbxa-189, fbxa-3, fbxa-33, fbxa-35, fbxa-36, fbxa-37, fbxa-49, fbxa-50, fbxa-59, fbxa-63, fbxa-79, fbxa-82, fbxa-98, fbxb-101,
fbxc-19, fbxc-39, fbxc-40, fbxc-58, fbxc-6, fbxl-5, fib-1, fipr-13, fkb-4, fkb-7, fkh-6, gad-2, garr-1, gei-14, gfm-1, gip-2, glam-3, glam-5, gldi-1, gly-6, gmap-2, gpa-17, gpdh-1, gpn-1, gpx-5,
gpx-6, grdn-1, grwd-1, gst-20, gst-24, gst-38, gtnt-1, H05L14.3, H06I04.3, H09G03.1, H13N06.2, H14N18.4, H16D19.5, haly-1, ham-1, herd-1, hil-2, his-3, his-4, hlh-2, hsp-43, idpp-5, igcm-3, ins-20, inx-12,
inx-13, inx-5, ipla-5, irg-2, irk-2, irld-6, itr-1, itx-1, K01A2.5, K02D10.3, K02E10.6, K02E7.5, K02E7.6, K06B9.6, K07A1.13, K08C7.4, K08D8.5, K09E9.7, K09F5.1, K09F6.10, K09F6.13, K09H11.4, kars-1, kgb-2, klp-19,
lars-1, lelo-4, lgc-21, lgc-43, lgc-45, lin-11, lin-12, lin-44, lin-46, linc-19, linc-29, linc-85, lon-8, lpd-6, lpd-7, lrp-1, M01A8.1, M01G12.9, M163.1, M60.4, M7.12, mab-3, mab-7, magu-4, mars-1,
math-22, mcm-6, metl-1, mex-3, mlc-7, mlt-3, mnm-2, moc-5, mom-2, mup-4, mut-14, nap-1, nas-37, ngp-1, nhr-243, nhr-25, nhr-263, nhr-80, nipi-4, nmgp-1, nog-1, nol-53, nol-56, nol-58, npp-3,
nspg-1, nst-1, nsy-4, nucl-1, oac-46, oac-57, pah-1, pals-26, parg-2, pept-2, pes-1, pgp-1, pgp-5, pgp-8, pmp-4, pno-1, ppm-1.G, pqn-37, prg-1, prmt-1, ptc-3, ptr-11, ptr-14, ptr-23, ptr-3,
ptr-8, puf-12, pugs-11, pugs-3, R02D3.8, R03A10.5, R03H10.6, R05D3.9, R05H11.2, R07C3.13, R09B5.11, R102.11, R102.4, R10E11.9, R11H6.4, R148.5, rap-3, rbd-1, rha-2, riok-3, rpl-11.2, rpl-15, rpl-17, rpl-18A, rpl-23A.2,
rpl-28, rpl-4, rpl-5, rpl-6, rpl-7A, rps-2, rps-6, rps-7, rrp-1, rrsr-1, rsef-1, scav-2, sem-2, set-10, set-12, set-19, set-20, sma-1, spd-5, spig-16, sptf-1, sptf-2, sqd-1, srlf-1, srt-30,
srt-63, srw-85, ssb-1, sta-2, sth-1, sto-1, str-87, sul-3, T01D3.3, T02C1.1, T02G6.10, T03F7.7, T06E6.1, T06G6.4, T07F10.5, T07G12.8, T08B1.4, T09B4.5, T09B4.8, T09F5.12, T10B5.10, T10C6.15, T10H9.8, T11B7.2, T12G3.4,
T16G12.4, T20D4.7, T24A6.7, T24E12.10, T25G12.11, T25G12.3, T26G10.7, T27E7.10, tag-151, tba-4, tbb-6, tcl-2, ten-1, tep-1, tgs-1, trm-1, try-5, tsp-17, ttr-20, ttr-30, twk-1, tyr-5, tyr-6, ugt-18, ugt-31,
ugt-48, ugt-49, utp-20, vab-2, vig-1, vpat-1, W03D8.2, W04A8.4, W04C9.4, W05G11.2, W06A11.1, W07G1.25, warf-1, Y105C5A.14, Y105C5A.8, Y105C5B.20, Y105C5B.5, Y17D7B.2, Y17D7C.6, Y22D7AL.6, Y23H5A.8, Y24D9B.1, Y36E3A.2, Y37A1B.7, Y37B11A.3,
Y37B11A.8, Y38F1A.8, Y38H6C.15, Y38H6C.16, Y38H6C.9, Y39A3A.3, Y39B6A.49, Y39C12A.2, Y43B11AR.3, Y43C5A.3, Y43F8B.28, Y43F8B.9, Y46G5A.6, Y46G5A.7, Y47D3A.1, Y47D7A.11, Y47D7A.9, Y48A6B.3, Y48G1BM.6, Y48G1BR.1, Y49F6B.2, Y56A3A.33, Y57G11C.31, Y58A7A.2, Y59E1B.1,
Y60C6A.1, Y64G10A.7, Y73B6BL.44, Y73C8C.4, Y79H2A.2, Y81B9A.3, Y82E9BL.12, ZC204.14, ZC47.11, ZC47.8, ZC513.2, ZC513.7, zig-3, zipt-2.2, ZK1225.7, ZK353.2, ZK354.2, ZK662.6, ZK896.1, ZK899.2, zmp-2

Structure: dorsal uterine cell
cell forming dorsal epithelium in central region of the uterus; formed by fusion of four cells.
Identifier: WBbt:0006782
Parent terms: is a hermaphrodite somatic gonadal cell; is a syncytium; is a uterine epithelial cell; part of uterus
